# autoimmune interstitial lung, joint, and kidney disease

Organism: Xenopus tropicalis
Source: Alliance of Genome Resources disease annotations
Evidence codes: IEA electronic annotation

An autoimmune disease that is characterized by interstitial lung disease, inflammatory arthritis, and immune complex-mediated renal disease and that has material basis in heterozygous mutation in the COPA gene on chromosome 1q23.

Associated genes (1):
- copa (COPI coat complex subunit alpha): implicated via orthology, IEA based on COPA (Hsa), Copa (Mmu)

Identifier: DOID:0081242
Synonyms: AILJK; autoimmune interstitial lung disease-arthritis syndrome; autoinflammation and autoimmunity, systemic with immune dysregulation; COPA-RELATED CONDITION; COPA syndrome
Parent terms: is a autosomal dominant disease; is a interstitial lung disease; is a autoimmune disease; is a kidney disease; is a primary immunodeficiency disease; is a arthritis
